# 3-methyl-2-oxobutanoate hydroxymethyltransferase activity

Organism: Aspergillus nidulans FGSC A4
Source: Gene Ontology annotations
Aspect: molecular function
Evidence codes: IBA biological aspect of ancestor; IDA direct assay; IEA electronic annotation

Catalysis of the reaction: 5,10-methylenetetrahydrofolate + 3-methyl-2-oxobutanoate = tetrahydrofolate + 2-dehydropantoate.

Genes annotated directly (1):
- panB: enables, IDA PMID:10503542; IBA; IEA

Identifier: GO:0003864
Parent terms: is a hydroxymethyl-, formyl- and related transferase activity
